microRNA set: GUAGUGU
Species: Sus scrofa
Database: miEAA, miRBase Seed family mature

microRNAs (1):
- ssc-miR-142-3p
